Organism: Homo sapiens
Source: ChEA3 tissue library, fibroblast
Content: genes co-expressed with the factor in samples of this tissue

Co-expressed genes (300):
TUBB8P1 RP11-47F1.1 RP11-578F21.3 SCGB3A1 RP11-115A15.2 RP11-326A13.3 CLUHP10 RP11-322E11.6 HSPB1P2 NIFKP6 CNGA3 RP11-553E24.1 GARIN1A SNRPCP3 AC016629.7 BMP2KL RP11-91K8.2 CTB-102L5.4 SLC26A1 RP11-218F4.2 RP11-106M7.4 AC018755.16 PSMA2P3 AP004290.1 RP4-612B18.1
SPDYE12 RP11-114H23.3 OVGP1 BTF3P9 OSBPL7 ZG16B RP1-272E8.1 MST1P2 RP11-413E6.11 CC2D2B UGT1A10 RP11-411B10.4 FGF20 KRT3 TLCD1 CTB-79E8.3 RP5-878I13.1 ABC13-47656900H15.1 CORO7-PAM16 ZMYND12 NPM1P32 AC009948.7 RPL23AP49 AC098831.4 C10orf71
CNPY1 RP11-638I8.1 VWA3B MST1L CTC-448F2.6 RPS26P6 DDX31 PAOX RP11-289I10.2 ZNF792 ADH7 ZBTB45P1 GCSHP3 SMIM1 RP11-621K7.1 MEIS3P2 CORO1A DMTN NAALADL1 SLC25A18 RPL5P3 RP11-10K17.3 RP11-120J4.1 RSL24D1P8 ALG1L6P
FABP3 EAF2 RP11-290H9.2 FCSK FRG1EP ARMC6 HMGB1P14 PPP1R14A P2RY8 TEKT4 RPS9P1 OGFOD2 ARMH1 AP002381.2 ZSCAN12P1 NOL3 POF1B RP11-539G18.1 WDR24 BSPRY ASB16 AC097523.1 RP11-646D13.1 FTSJ1 CDX1
MBLAC1 BOD1 RP11-15K19.2 ADAM1A RPS7P10 HSPA8P16 ABHD14A-ACY1 RELB LYPD3 ETHE1 P2RY1 PMP2 C19orf44 RP11-3J10.7 FAHD2B INPP5K CHADL NUDT14 RPL7AP66 SHANK3 RPL17P33 ADAP1 OARD1 TOR2A TIMP3
ZFPL1 AC073072.1 FKBPL RP11-152F13.10 DNAJC25 AC011530.4 PTN RPL23AP55 KDSR AP4B1 RP11-119H12.1 GALNTL5 RUFY1 TLL1 RP1-72A23.3 SIGIRR POLR3D ILDR1 CHLSN GTF3C2 RBP4 C19orf33 TIMCCP1 ZNF222 AZIN2
RHEBP2 AC002985.3 CHIAP2 PCDHB19P RP11-343H5.4 ZDHHC16 SNCG TRAPPC1 IPCEF1 ARMC7 GLUD1P2 TMEM108 CAPG ZNF174 SDHAF1 CELSR1 UBE2F-SCLY CABP1 AMACR SLC33A2 DALRD3 TMEM150A DUSP18 CHMP6 TMEM35A
C6orf47 TRMU SARDH ELP3 CTD-2514C3.1 ARL2-SNX15 AMIGO1 KCNJ10 RPL21P134 ACTBP8 PHF7 SLC45A3 OXNAD1 TRIM47 YIPF1 CYP2C9 CNFN MIPEPP3 AMPD2 POP7 NSUN5 THEM6 PRUNE1 DUS3L SLC25A1
PWWP2B PPIAL4C ZNF232 VCF1 NDUFB7 F8A2 RP11-162G10.1 EEIG1 KCNN4 AC241377.1 SIMC1 RP11-228M15.1 RTL8C C16orf46 ZNF30 LRRIQ3 TMEFF1 DTNB FRMD8 TRMT1 TTLL11 BEST3 PYCARD TMEM258 F2RL1
EXOC2 ABCB6 BX255923.2 AC255361.1 MAEA EXOSC5 EPM2A EXOSC4 RASA4DP ABHD16A ANGEL1 RPSAP19 SPEF2 KAT14 FGGY ZNF365 DUS2 ZNF613 ATP5ME RP11-329A14.1 G6PC3 SPACA9 RAX2 PORCN LAMTOR1
RP11-134G8.6 ZSCAN21 P2RY6 FTH1P11 RP13-726E6.2 RP4-814D15.2 RP11-598P20.3 TNXA CH507-9B2.5 CHMP1B2P NCKIPSD MAP1LC3A MPG DNALI1 AC009299.4 WDR5B OVCA2 RARG EPHX4 AC006116.27 MTRNR2L2 HRC ZNF737 S100A6 COLEC11
THAP9 PGBD2 AC083899.3 ULK3 DPCD CRMP1 SGCZ NHP2 APEH ACTR5 ABHD14A TAF5 PAGR1 MSTO1 CEP41 RPS18P12 MPDU1 ZNF10 XKR8 CAMK1 HUNK IFT52 PGM1 TM7SF2 OSR1

Transcription factor: VSX2 (visual system homeobox 2)
